Relations of Saccharomyces cerevisiae NCR1 in curated interaction databases, through Pathway Commons

NCR1 interacts with CCR4 (BioGRID) [PMID 29158339]; NAB2 (BioGRID) [PMID 19840948]; PKP2 (BioGRID) [PMID 16319894].